Organism: Homo sapiens
Source: Enrichr library Rummagene signatures
Set type: gene sets mined from supplementary tables of open-access papers
Resource: https://rummagene.com/

Labelled down (218):
SMTN, SS18L2, GMNC, PTH1R, SLC25A42, DCP1A, PSMD1, PKDCC, PRR5, ACY1, JMY, NEK10, VGLL4, LSM3, SUSD2, HPD, CDC25A, RBM15B, TKT, PRICKLE2, ESYT3, SIGIRR, FGFR3, PDCD6IP, ETNK2,
CRELD1, ACSF2, CMTM8, PRKCD, MTFMT, PLPP4, STT3B, CAND2, DUSP7, PEPD, KHDRBS2, TGFBR2, EIF1B, SLC44A4, APOE, CES3, GLB1, GDF7, SLC22A12, RBSN, OGG1, RNF183, ABHD5, SLC16A13, ARHGEF17,
SACM1L, VDR, RPUSD3, SLC22A2, SUPT6H, RAB11FIP5, ITIH4, SNCA, IGSF11, ALDOB, MISP, MYRIP, SNRK, INPPL1, PTBP1, FLNB, SLC26A6, WDR82, SLC6A6, SARDH, HYAL1, UBE2E2, MYO7B, CAPN7, ZNF582,
DZIP1, GPD1L, NGLY1, SNX29P2, MAGI1, PALM3, ADAMTS13, TRNT1, EMX1, REC8, NKIRAS1, SLC4A7, PLCD1, GLYCTK, TTYH3, MAP4, AGXT, BCR, NOX4, RABL6, ASS1, PAQR7, PAPPA, JDP2, IFRD2,
SOX13, GIT1, ACVR1C, EMC3, WDR6, JUP, AKT2, RAF1, CTNNB1, HYAL2, LRRC37A2, RASSF10, IGF2BP2, CMC1, ERBB2, ABCC4, LRRC37B, ANO5, GNAI2, MYZAP, DISP1, AMN, CRTAP, TMPRSS2, CHDH,
CDK18, TUBGCP3, PSAT1, EPB41L1, CNTN4, ULK3, CDH23, EVPL, PAQR5, TSKU, ACAA1, MANF, BAG3, UNC5CL, GPD1, GMPPB, LRRFIP2, CYTH4, MKRN2, SEC13, ARHGEF3, TGOLN2, DGKZ, LRRC37A3, TASOR,
PTPRF, AZGP1, RAB3IL1, CCDC12, TJP3, POLR2M, MYL3, AQP1, LAPTM4A, DLEC1, FERMT1, CSRNP1, SLC25A47, ACBD4, ANO10, DHX30, ADGRG1, PDE10A, ABHD14B, SLC22A8, LRRC37A, CAPN3, NPRL2, TRIM71, DPH3P1,
SNAP29, NCKIPSD, RAB15, ADAMTS9, TMBIM1, GCOM1, SCAP, LHX4, TOB1, KALRN, UBP1, SEMA3B, GPX1, SOD3, SNX29, TIGD3, CSNK1D, CMTM7, STIMATE, HDAC11, ULK4, SLC5A2, KCNQ1, SLC22A23, TNFAIP1,
SLIT2, TLL2, CCDC13, MON1A, IP6K2, PALM, SLC13A3, NOL11, IP6K1, PACSIN1, CTDSP1, PFKL, RBM6, PARM1, NDUFAF3, DPH3, PLEKHG3, TATDN2

Gene list: PMC10042888-41467 2023 37211 MOESM5 ESM.xlsx-6 Tumor vsPT Down DAPs-Gene
Study: PMC10042888
